# FAM234A

Organism: Homo sapiens
Source: miEAA, miRTarBase mature

microRNAs (13):
- hsa-miR-3663-3p
- hsa-miR-3202
- hsa-miR-320b
- hsa-miR-3179
- hsa-miR-8085
- hsa-miR-24-3p
- hsa-miR-6125
- hsa-miR-320a-3p
- hsa-miR-1268b
- hsa-miR-1268a
- hsa-miR-6731-5p
- hsa-miR-3175
- hsa-miR-4728-5p
